Organism: Homo sapiens
Source: Enrichr library DisGeNET
Set type: genes associated with a disease
Resource: https://www.disgenet.org

Genes (35):
- STAT3 (signal transducer and activator of transcription 3)
- CCR6 (C-C motif chemokine receptor 6)
- CCN2 (cellular communication network factor 2)
- WAS (WASP actin nucleation promoting factor)
- HLA-DRB1 (major histocompatibility complex, class II, DR beta 1)
- C1GALT1C1 (C1GALT1 specific chaperone 1)
- SERPING1 (serpin family G member 1)
- TCF4 (transcription factor 4)
- IRF5 (interferon regulatory factor 5)
- LACC1 (laccase domain multifunctional purine nucleosidase 1)
- HLA-DPB1 (major histocompatibility complex, class II, DP beta 1)
- AIRE (autoimmune regulator)
- LMNB2 (lamin B2)
- MIF (macrophage migration inhibitory factor)
- DNASE1L3 (deoxyribonuclease 1L3)
- CD19 (CD19 molecule)
- CAV1 (caveolin 1)
- GPR35 (G protein-coupled receptor 35)
- ITCH (itchy E3 ubiquitin protein ligase)
- HLA-DQB1 (major histocompatibility complex, class II, DQ beta 1)
- TNFRSF13C (TNF receptor superfamily member 13C)
- CR2 (complement C3d receptor 2)
- TNFRSF13B (TNF receptor superfamily member 13B)
- KIAA0319L (KIAA0319 like)
- IL6 (interleukin 6)
- ICOS (inducible T cell costimulator)
- MST1 (macrophage stimulating 1)
- WIPF1 (WAS/WASL interacting protein family member 1)
- ITK (IL2 inducible T cell kinase)
- TRAC (T cell receptor alpha constant)
- PRTN3 (proteinase 3)
- LCK (LCK proto-oncogene, Src family tyrosine kinase)
- CTLA4 (cytotoxic T-lymphocyte associated protein 4)
- C1R (complement C1r)
- PTPN22 (protein tyrosine phosphatase non-receptor type 22)

Gene list: Autoimmune state
